# PD193814

Organism: Homo sapiens
Source: Probes & Drugs

Targets (4):
- CASP1 (caspase 1): biochemical pActivity 6.51
- CASP3 (caspase 3): inhibitor; covalent; biochemical pActivity 9.1
- CASP7 (caspase 7): biochemical pActivity 8.1
- CASP8 (caspase 8): biochemical pActivity 7.8
